# Giant Axonal Neuropathy

Organism: Homo sapiens
Source: Harmonizome dataset DisGeNET Gene-Disease Associations
Set type: disease
Association: gene-disease associations curated from genetic association studies
Measurement: genetic association by data aggregation from genome-wide association and other genetic association studies

Genes (9):
- BAG3 (BAG cochaperone 3)
- DCAF8 (DDB1 and CUL4 associated factor 8)
- GAN (gigaxonin)
- IMMT (inner membrane mitochondrial protein)
- KIF1B (kinesin family member 1B)
- MAD2L1BP (MAD2L1 binding protein)
- MAP1S (microtubule associated protein 1S)
- PRPH (peripherin)
- VIM (vimentin)

Link: https://www.disgenet.org/browser/0/1/0/C1850386
